# Venous Thrombosis

Organism: Mus musculus
Source: miEAA, MNDR mature

microRNAs (4):
- mmu-miR-126a-3p
- mmu-miR-126a-5p
- mmu-miR-126b-3p
- mmu-miR-126b-5p
